Atrophic retina
Homo sapiens, Enrichr library DisGeNET

Set type: genes associated with a disease
Resource: https://www.disgenet.org

Genes (18):
ABCA4, CACNA1F, CFAP418, CTSD, CYP4V2, FKRP, FKTN, HGSNAT, LAMA1, LARGE1, MIR204, OPA1, PLXNA2, POMGNT1, POMT1, POMT2, RS1, SLC7A14
